Organism: Gallus gallus
Source: Gene Ontology annotations
Aspect: cellular component
Evidence codes: IEA electronic annotation

Genes annotated directly (1):
- METTL23 (methyltransferase like 23): is active in, IEA

Genes annotated directly: located in, IEA (5):
- TBP (TATA-box binding protein)
- TET3 (tet methylcytosine dioxygenase 3)
- RIF1 (replication timing regulatory factor 1)
- CBX1 (chromobox 1)
- CCNA2 (cyclin A2)

GO term: male pronucleus
The pronucleus originating from the spermatozoa that was involved in fertilization.
Identifier: GO:0001940
Parent terms: is a pronucleus
